aldehyde biosynthetic process
Homo sapiens, Harmonizome dataset GO Biological Process Annotations 2025

The chemical reactions and pathways resulting in the formation of aldehydes, any organic compound with the formula R-CH=O. (Gene Ontology, GO_0046184)

Link: http://amigo.geneontology.org/amigo/term/GO:0046184
Set type: biological process
Association: gene-biological process associations from curated gene annotations
Measurement: association by literature curation

Genes (7):
- CACNA1H (calcium voltage-gated channel subunit alpha1 H)
- CYP11B1 (cytochrome P450 family 11 subfamily B member 1)
- CYP11B2 (cytochrome P450 family 11 subfamily B member 2)
- KDM3A (lysine demethylase 3A)
- PNPO (pyridoxamine 5'-phosphate oxidase)
- TKT (transketolase)
- TPI1 (triosephosphate isomerase 1)
